# mitotic spindle pole

Organism: Mus musculus
Source: Gene Ontology annotations
Aspect: cellular component
Evidence codes: IBA biological aspect of ancestor; IDA direct assay; IEA electronic annotation; IMP mutant phenotype; ISO sequence orthology; ISS sequence or structural similarity

Either of the ends of a mitotic spindle, a spindle that forms as part of mitosis, where spindle microtubules are organized; usually contains a microtubule organizing center and accessory molecules, spindle microtubules and astral microtubules.

Genes annotated directly (25):
- Aspm (abnormal spindle microtubule assembly): located in, IDA (part of neuroblast (sensu Vertebrata); part of cerebral cortex) PMID:22031545; IDA PMID:23152892; ISO; IEA
- Aurkb (aurora kinase B): located in, IDA (part of embryonic stem cell; existence starts and ends during mitotic anaphase) PMID:26919979
- Bccip (BRCA2 and CDKN1A interacting protein): located in, IDA PMID:28394342; IEA; ISO
- Cdk5rap2 (CDK5 regulatory subunit associated protein 2): is active in, IBA | located in, IDA (part of fibroblast) PMID:25220058
- Cntrl (centriolin): located in, IDA (part of fibroblast) PMID:25220058
- Eml1 (echinoderm microtubule associated protein like 1): colocalizes with, IMP PMID:24859200
- Gpsm2 (G-protein signalling modulator 2 (AGS3-like, C. elegans)): colocalizes with, ISS; IEA; ISO | located in, ISO
- Ik (IK cytokine): colocalizes with, ISS; ISO
- Kat5 (K(lysine) acetyltransferase 5): is active in, ISO | located in, IEA; ISO
- Mad1l1 (MAD1 mitotic arrest deficient 1-like 1): colocalizes with, ISS; IEA; ISO
- Map10 (microtubule-associated protein 10): is active in, IBA | located in, ISS; ISO
- Mapre1 (microtubule-associated protein, RP/EB family, member 1): is active in, ISS; IEA; ISO
- Nin (ninein): is active in, IBA | located in, IDA (part of fibroblast) PMID:25220058
- Nsmce1 (NSE1 homolog, SMC5-SMC6 complex component): located in, IDA (part of embryonic stem cell) PMID:26919979
- Numa1 (nuclear mitotic apparatus protein 1): is active in, IBA | located in, IDA PMID:26765568; IEA; ISO
- Plk1 (polo like kinase 1): located in, IDA (part of embryonic stem cell; existence starts and ends during mitotic metaphase) PMID:26919979; IDA (part of embryonic stem cell; existence starts and ends during mitotic anaphase) PMID:26919979
- Rmdn1 (regulator of microtubule dynamics 1): is active in, IBA | located in, IEA; ISO
- Rmdn2 (regulator of microtubule dynamics 2): is active in, IBA | located in, IEA; ISO
- Rmdn3 (regulator of microtubule dynamics 3): is active in, IBA | located in, IEA; ISO
- Sack1d (scaffolding CK1 anchoring protein D): is active in, IBA | located in, ISS; IEA; ISO
- Smc1a (structural maintenance of chromosomes 1A): located in, IEA; ISO
- Smc6 (structural maintenance of chromosomes 6): located in, IDA (part of embryonic stem cell) PMID:26919979
- Stag1 (STAG1 cohesin complex component): located in, IEA; ISO
- Ttc28 (tetratricopeptide repeat domain 28): located in, ISO PMID:23036704
- Ypel5 (yippee like 5): located in, ISS

Genes annotated directly: located in, ISO (4):
- Fam161a (family with sequence similarity 161, member A)
- Lzts2 (leucine zipper, putative tumor suppressor 2)
- Or2a7 (olfactory receptor family 2 subfamily A member 7)
- Stag2 (STAG2 cohesin complex component)

Genes annotated directly: located in, ISS; IEA; ISO (7):
Rae1, Tnks, Hsf1, Katnbl1, Kif20b, Smc3, Spag5

Genes annotated directly: located in, ISS; ISO (5):
Arhgef7, Aurka, Git1, Katna1, Mapkbp1

Identifier: GO:0097431
Parent terms: is a spindle pole; part of mitotic spindle
